Organism: Homo sapiens
Source: Gene Ontology annotations
Aspect: biological process
Evidence codes: ISS sequence or structural similarity; TAS traceable author statement

Genes annotated directly (3):
- KRT13 (keratin 13): involved in, ISS
- RPS6KA1 (ribosomal protein S6 kinase A1): involved in, TAS PMID:18813292
- RPS6KA3 (ribosomal protein S6 kinase A3): involved in, TAS PMID:18813292

Further genes annotated to more specific terms (18):
- ANG (angiogenin)
- DDX3X (DEAD-box helicase 3 X-linked)
- DNAJC3 (DnaJ heat shock protein family (Hsp40) member C3)
- EIF2AK3 (eukaryotic translation initiation factor 2 alpha kinase 3)
- EIF2AK4 (eukaryotic translation initiation factor 2 alpha kinase 4)
- EIF2S1 (eukaryotic translation initiation factor 2 subunit alpha)
- EIF4G1 (eukaryotic translation initiation factor 4 gamma 1)
- IMPACT (impact RWD domain protein)
- MAP3K20 (mitogen-activated protein kinase kinase kinase 20)
- NCK1 (NCK adaptor protein 1)
- NCK2 (NCK adaptor protein 2)
- PML (PML nuclear body scaffold)
- PPP1CA (protein phosphatase 1 catalytic subunit alpha)
- PPP1R15A (protein phosphatase 1 regulatory subunit 15A)
- PRKCH (protein kinase C eta)
- RBM4 (RNA binding motif protein 4)
- SESN2 (sestrin 2)
- SLC35A4 (solute carrier family 35 member A4)

GO term: regulation of translation in response to stress
Modulation of the frequency, rate or extent of translation as a result of a stimulus indicating the organism is under stress. The stress is usually, but not necessarily, exogenous (e.g. temperature, humidity, ionizing radiation).
Identifier: GO:0043555
Synonyms: translational stress response
Parent terms: is a regulation of translation; part of cellular response to stress
Child terms with annotated genes: negative regulation of translation in response to stress (7); positive regulation of translation in response to stress (8); regulation of translation in response to endoplasmic reticulum stress (10); regulation of translational initiation in response to stress (9); regulation of cytoplasmic translation in response to stress (1)
